Organism: Rattus norvegicus
Source: Gene Ontology annotations
Aspect: biological process
Evidence codes: ISO sequence orthology

Genes annotated directly (1):
- Osr1 (odd-skipped related transcription factor 1): acts upstream of or within, ISO

Further genes annotated to more specific terms (1):
Bmp4

GO term: intermediate mesoderm development
The process whose specific outcome is the progression of the intermediate mesoderm over time, from its formation to the mature structure. The intermediate mesoderm is located between the lateral mesoderm and the paraxial mesoderm. It develops into the kidney and gonads.
Identifier: GO:0048389
Parent terms: is a mesoderm development
Child terms with annotated genes: intermediate mesoderm morphogenesis (1)
